Organism: Homo sapiens
Source: GenCC gene-disease validity submissions

Genes (1):
- CASQ2 (calsequestrin 2): moderate (autosomal recessive, Ambry Genetics); strong (autosomal recessive, Genomics England PanelApp); strong (autosomal recessive, Labcorp Genetics (formerly Invitae)) PMID:12386154 PMID:21787999; moderate (autosomal dominant, G2P) PMID:12386154 PMID:15176429; 2 more

Disease: catecholaminergic polymorphic ventricular tachycardia 2
Identifier: MONDO:0012762
